Organism: Homo sapiens
Source: Harmonizome dataset GeneRIF Biological Term Annotations
Set type: biological term
Association: gene-biological term associations from literature-supported statements describing functions of genes
Measurement: association by literature curation

Genes (39):
ABL1 BCL2L11 CALR CDC25A CLTC CSF2RA CSF2RB DNMT3A EPOR F3 FLT3 GSK3B HGF IDH1 IL11 IL2RA JAK2 KIT MCL1 MDM2 MPL MYC NPM1 P2RY12 PIM1
PIM2 PROC PROS1 PTPN11 SF3B1 SH2B3 SOCS1 SOCS3 SSB STAT3 STAT5A TET2 TP53 U2AF1

Set: jak2v617f
